Regulator (lncRNA or gene): VDR (vitamin D receptor)
Species: Homo sapiens
Database: LncTarD

Negatively regulated targets (1):
- H19 (H19 imprinted maternally expressed transcript): Malignant glioma, cancer progression(+); PMID 31468534
